Disease: Experimental Melanoma
Species: Homo sapiens
Database: Rat Genome Database disease ontology annotations
Description: Experimentally induced tumor that produces MELANIN in animals to provide a model for studying human MELANOMA.
Identifier: DOID:9004118
Synonyms: B16 Melanoma; B16 Melanomas; Cloudman S91 Melanoma; Experimental Melanomas; Harding Passey Melanoma
Parent terms: is a melanoma; is a Experimental Neoplasms
Evidence codes: EXP inferred from experiment; IDA direct assay; IMP mutant phenotype; ISO sequence orthology

Genes annotated directly (23):
- ACSS1 (acyl-CoA synthetase short chain family member 1): treatment, IMP PMID:27539851
- ACSS2 (acyl-CoA synthetase short chain family member 2): treatment, IMP PMID:27539851
- ANTXR1 (ANTXR cell adhesion molecule 1): ISO PMID:19622764 | treatment, IDA PMID:19609240
- BRAF (B-Raf proto-oncogene, serine/threonine kinase): EXP from CTD PMID:29179997
- CALR (calreticulin): EXP from CTD PMID:16388313
- CCL20 (C-C motif chemokine ligand 20): treatment, ISO PMID:14500387
- CTLA4 (cytotoxic T-lymphocyte associated protein 4): treatment, IMP PMID:24041689
- EGR1 (early growth response 1): ISO PMID:19517020
- ESR2 (estrogen receptor 2): severity, ISO PMID:20354658
- HGF (hepatocyte growth factor): ISO PMID:9823327
- IFNB1 (interferon beta 1): EXP from CTD PMID:16417267
- IKBKB (inhibitor of nuclear factor kappa B kinase subunit beta): IMP PMID:19276165
- IL18 (interleukin 18): treatment, ISO PMID:12230493; ISO PMID:17411412
- IL1A (interleukin 1 alpha): treatment, ISO PMID:8061895
- IL1B (interleukin 1 beta): IDA PMID:1966551
- IL2 (interleukin 2): IDA PMID:11884028
- KDM1A (lysine demethylase 1A): EXP from CTD PMID:29438700
- KDM4C (lysine demethylase 4C): EXP from CTD PMID:29438700
- MC1R (melanocortin 1 receptor): ISO PMID:20126537
- PDCD1 (programmed cell death 1): treatment, ISO PMID:19208793
- PTEN (phosphatase and tensin homolog): EXP from CTD PMID:29179997
- PXN (paxillin): EXP from CTD PMID:18492274
- TERT (telomerase reverse transcriptase): treatment, ISO PMID:19903903
